Organism: Homo sapiens
Source: Gene Ontology annotations
Aspect: biological process
Evidence codes: IMP mutant phenotype

Genes annotated directly (1):
- AXIN2 (axin 2): involved in, IMP PMID:11017067

Further genes annotated to more specific terms (3):
PRKCG HMGB1 HDAC10

GO term: regulation of mismatch repair
Any process that modulates the frequency, rate or extent of mismatch repair.
Identifier: GO:0032423
Parent terms: is a regulation of DNA repair
Regulates: regulates mismatch repair
Child terms with annotated genes: positive regulation of mismatch repair (3)
